Set: Leukoencephalopathy with brain stem and spinal cord involvement-high lactate syndrome ORPHA:137898
Species: Homo sapiens
Database: Enrichr library Orphanet Augmented 2021
Set type: genes associated with a disease
Resource: http://www.orphadata.org/

Genes (101):
- KIF23 (kinesin family member 23)
- PAICS (phosphoribosylaminoimidazole carboxylase and phosphoribosylaminoimidazolesuccinocarboxamide synthase)
- C5orf34 (chromosome 5 open reading frame 34)
- RFC5 (replication factor C subunit 5)
- CCT3 (chaperonin containing TCP1 subunit 3)
- ARHGAP11A (Rho GTPase activating protein 11A)
- MCM10 (minichromosome maintenance 10 replication initiation factor)
- CDC20 (cell division cycle 20)
- MELK (maternal embryonic leucine zipper kinase)
- CEP55 (centrosomal protein 55)
- RRM1 (ribonucleotide reductase catalytic subunit M1)
- URB2 (URB2 ribosome biogenesis homolog)
- CCT5 (chaperonin containing TCP1 subunit 5)
- CCT8 (chaperonin containing TCP1 subunit 8)
- PBK (PDZ binding kinase)
- TARS1 (threonyl-tRNA synthetase 1)
- BUB1 (BUB1 mitotic checkpoint serine/threonine kinase)
- PCNA (proliferating cell nuclear antigen)
- PA2G4 (proliferation-associated 2G4)
- CCNB1 (cyclin B1)
- HASPIN (histone H3 associated protein kinase)
- HMMR (hyaluronan mediated motility receptor)
- ABCE1 (ATP binding cassette subfamily E member 1)
- CDC45 (cell division cycle 45)
- DEPDC1B (DEP domain containing 1B)
- NPM1 (nucleophosmin 1)
- GART (phosphoribosylglycinamide formyltransferase, phosphoribosylglycinamide synthetase, phosphoribosylaminoimidazole synthetase)
- TTK (TTK protein kinase)
- CCNA2 (cyclin A2)
- DARS2 (aspartyl-tRNA synthetase 2, mitochondrial)
- KNSTRN (kinetochore localized astrin (SPAG5) binding protein)
- CIP2A (cellular inhibitor of PP2A)
- ZWILCH (zwilch kinetochore protein)
- CDC25A (cell division cycle 25A)
- KIF2C (kinesin family member 2C)
- UBE2T (ubiquitin conjugating enzyme E2 T)
- PRMT5 (protein arginine methyltransferase 5)
- IARS1 (isoleucyl-tRNA synthetase 1)
- CSE1L (chromosome segregation 1 like)
- CDCA8 (cell division cycle associated 8)
- CPSF3 (cleavage and polyadenylation specific factor 3)
- NCAPG2 (non-SMC condensin II complex subunit G2)
- OIP5 (Opa interacting protein 5)
- TPX2 (TPX2 microtubule nucleation factor)
- CDCA2 (cell division cycle associated 2)
- CDC23 (cell division cycle 23)
- CENPN (centromere protein N)
- MCM3 (minichromosome maintenance complex component 3)
- LIN9 (lin-9 DREAM MuvB core complex component)
- GMNN (geminin DNA replication inhibitor)
- KIF11 (kinesin family member 11)
- KIF4A (kinesin family member 4A)
- BUB1B (BUB1 mitotic checkpoint serine/threonine kinase B)
- NCAPH (non-SMC condensin I complex subunit H)
- INTS13 (integrator complex subunit 13)
- EXO1 (exonuclease 1)
- CCT2 (chaperonin containing TCP1 subunit 2)
- SF3B3 (splicing factor 3b subunit 3)
- RCC1 (regulator of chromosome condensation 1)
- TIMELESS (timeless circadian regulator)
- TICRR (TOPBP1 interacting checkpoint and replication regulator)
- ECT2 (epithelial cell transforming 2)
- ERCC6L (ERCC excision repair 6 like DNA helicase)
- ILF2 (interleukin enhancer binding factor 2)
- EPRS1 (glutamyl-prolyl-tRNA synthetase 1)
- ACTL6A (actin like 6A)
- RAD51AP1 (RAD51 associated protein 1)
- NUDCD1 (NudC domain containing 1)
- HEATR1 (HEAT repeat containing 1)
- IARS2 (isoleucyl-tRNA synthetase 2, mitochondrial)
- MCM4 (minichromosome maintenance complex component 4)
- RFC3 (replication factor C subunit 3)
- NDC1 (NDC1 transmembrane nucleoporin)
- KIF20A (kinesin family member 20A)
- ZWINT (ZW10 interacting kinetochore protein)
- KPNA2 (karyopherin subunit alpha 2)
- PARPBP (PARP1 binding protein)
- TSR1 (TSR1 ribosome maturation factor)
- CDK1 (cyclin dependent kinase 1)
- RFWD3 (ring finger and WD repeat domain 3)
- NEMP1 (nuclear envelope integral membrane protein 1)
- DTL (denticleless E3 ubiquitin protein ligase adapter)
- POLR1B (RNA polymerase I subunit B)
- FANCI (FA complementation group I)
- NUP205 (nucleoporin 205)
- WDHD1 (WD repeat and HMG-box DNA binding protein 1)
- POP1 (POP1 ribonuclease P/MRP subunit)
- CCT6A (chaperonin containing TCP1 subunit 6A)
- RACGAP1 (Rac GTPase activating protein 1)
- NUF2 (NUF2 component of NDC80 kinetochore complex)
- HSPD1 (heat shock protein family D (Hsp60) member 1)
- PUS7 (pseudouridine synthase 7)
- CCNB2 (cyclin B2)
- CENPA (centromere protein A)
- NCAPG (non-SMC condensin I complex subunit G)
- CDC6 (cell division cycle 6)
- NOL11 (nucleolar protein 11)
- XPO5 (exportin 5)
- DSCC1 (DNA replication and sister chromatid cohesion 1)
- AURKA (aurora kinase A)
- ORC1 (origin recognition complex subunit 1)
